Disease: end stage renal disease
Species: Mus musculus
Database: Alliance of Genome Resources disease annotations
Description: A chronic kidney disease is characterized by non-functioning kidneys, as the final stage in chronic kidney disease.
Identifier: DOID:783
Synonyms: chronic kidney failure; end stage kidney disease; end stage renal failure; ESRD; STAGE 5 CHRONIC KIDNEY DISEASE
Parent terms: is a chronic kidney disease
Child terms with annotated genes: Frasier syndrome (1)
Evidence codes: IEA electronic annotation; TAS traceable author statement

Associated genes (177):
- Col4a3: implicated via orthology, IEA based on COL4A3 (Hsa)
- Bdkrb1: implicated via orthology, IEA based on BDKRB1 (Hsa)
- Mmp3: implicated via orthology, IEA based on MMP3 (Hsa)
- Postn: marker via orthology, IEA based on Postn (Rno)
- Serpine1: implicated via orthology, IEA based on Serpine1 (Rno)
- Thbd: marker via orthology, IEA based on THBD (Hsa)
- Apoc2: marker via orthology, IEA based on APOC2 (Hsa)
- Rela: marker via orthology, IEA based on Rela (Rno)
- Il1rn (interleukin 1 receptor antagonist): implicated via orthology, IEA based on IL1RN (Hsa)
- Ddc: marker via orthology, IEA based on Ddc (Rno)
- Cyp2c67: implicated via orthology, IEA based on CYP2C8 (Hsa)
- Abca1: marker via orthology, IEA based on Abca1 (Rno)
- Nat2: marker via orthology, IEA based on Nat2 (Rno)
- Pparg: implicated via orthology, IEA based on PPARG (Hsa)
- Fgb: implicated via orthology, IEA based on FGB (Hsa)
- Ccl12 (C-C motif chemokine ligand 12): implicated via orthology, IEA based on CCL2 (Hsa)
- Mmp1a (matrix metallopeptidase 1a (interstitial collagenase)): implicated via orthology, IEA based on MMP1 (Hsa)
- Sell: implicated via orthology, IEA based on SELL (Hsa)
- Klk1b3: implicated via orthology, IEA based on KLK1 (Hsa)
- Egfbp2: implicated via orthology, IEA based on KLK1 (Hsa)
- Tlr2: marker via orthology, IEA based on TLR2 (Hsa)
- Casr: marker via orthology, IEA based on CASR (Hsa)
- Mmp10: marker via orthology, IEA based on MMP10 (Hsa)
- Nphs1: marker via orthology, IEA based on Nphs1 (Rno)
- Klk1: implicated via orthology, IEA based on KLK1 (Hsa)
- Ace: implicated via orthology, IEA based on ACE (Hsa); IEA based on ACE (Hsa), Ace (Rno)
- Insig2: marker via orthology, IEA based on Insig2 (Rno)
- Fabp2: implicated via orthology, IEA based on FABP2 (Hsa)
- Klk1b11: implicated via orthology, IEA based on KLK1 (Hsa)
- Col4a4: implicated via orthology, IEA based on COL4A4 (Hsa)
- Cd40 (CD40 antigen): marker via orthology, IEA based on CD40 (Hsa) | implicated via orthology, IEA based on CD40 (Hsa)
- Drd1: implicated via orthology, IEA based on Drd1 (Rno)
- Slc22a2: marker via orthology, IEA based on Slc22a2 (Rno)
- Myh9: implicated via orthology, IEA based on MYH9 (Hsa)
- Adipor2: marker via orthology, IEA based on Adipor2 (Rno)
- Abcc2: implicated via orthology, IEA based on Abcc2 (Rno)
- Scarb1: marker via orthology, IEA based on Scarb1 (Rno)
- Epor: marker via orthology, IEA based on Epor (Rno)
- Mtor: implicated via orthology, IEA based on Mtor (Rno)
- Gstm6: implicated via orthology, IEA based on GSTM1 (Hsa)
- Cyp3a11: marker via orthology, IEA based on Cyp3a2 (Rno)
- Cyp3a16: marker via orthology, IEA based on Cyp3a2 (Rno)
- Hamp2: marker via orthology, IEA based on HAMP (Hsa), Hamp (Rno)
- Klk1b16: implicated via orthology, IEA based on KLK1 (Hsa)
- Cxcr2: implicated via orthology, IEA based on CXCR2 (Hsa)
- Adipor1: marker via orthology, IEA based on Adipor1 (Rno)
- Cpt1a: marker via orthology, IEA based on Cpt1a (Rno)
- Ccl3: marker via orthology, IEA based on CCL3 (Hsa)
- Itgb3: implicated via orthology, IEA based on ITGB3 (Hsa)
- Klk1b26: implicated via orthology, IEA based on KLK1 (Hsa)
- Slc34a1 (solute carrier family 34 (sodium phosphate), member 1): marker via orthology, IEA based on Slc34a1 (Rno)
- Bglap3: marker via orthology, IEA based on BGLAP (Hsa), Bglap (Rno)
- Abcg1: marker via orthology, IEA based on Abcg1 (Rno)
- Chga: implicated via orthology, IEA based on CHGA (Hsa)
- Cyp2c54: implicated via orthology, IEA based on CYP2C8 (Hsa)
- Col1a1: marker via orthology, IEA based on COL1A1 (Hsa)
- Vwf: marker via orthology, IEA based on VWF (Hsa) | implicated via orthology, IEA based on VWF (Hsa)
- Apoc2l: marker via orthology, IEA based on APOC2 (Hsa)
- Nr3c1: marker via orthology, IEA based on Nr3c1 (Rno)
- Tnfrsf1a: marker via orthology, IEA based on TNFRSF1A (Hsa)
- Cyp2c40: implicated via orthology, IEA based on CYP2C8 (Hsa)
- Bcl2: implicated via orthology, IEA based on Bcl2 (Rno)
- Fn1 (fibronectin 1): marker via orthology, IEA based on FN1 (Hsa)
- Nppb: marker via orthology, IEA based on NPPB (Hsa)
- Gstm1 (glutathione S-transferase, mu 1): implicated via orthology, IEA based on GSTM1 (Hsa)
- Ccl2: marker via orthology, IEA based on Ccl2 (Rno) | implicated via orthology, IEA based on CCL2 (Hsa)
- Tlr4: marker via orthology, IEA based on TLR4 (Hsa)
- F2: implicated via orthology, IEA based on F2 (Rno)
- Kl: marker via orthology, IEA based on KL (Hsa), Kl (Rno)
- Col3a1: implicated via orthology, IEA based on COL3A1 (Hsa)
- Scaf1: marker via orthology, IEA based on Scaf1 (Rno)
- C6: implicated via orthology, IEA based on C6 (Rno)
- Klk1b24: implicated via orthology, IEA based on KLK1 (Hsa)
- Nos1: implicated via orthology, IEA based on Nos1 (Rno)
- Il20: marker via orthology, IEA based on IL20 (Hsa), Il20 (Rno)
- Scap: marker via orthology, IEA based on Scap (Rno)
- Klk1b4 (kallikrein 1-related pepidase b4): implicated via orthology, IEA based on KLK1 (Hsa)
- Il1a: implicated via orthology, IEA based on IL1A (Hsa)
- Hmgcr: implicated via orthology, IEA based on Hmgcr (Rno)
- Apoa1: marker via orthology, IEA based on APOA1 (Hsa)
- Lipc: implicated via orthology, IEA based on Lipc (Rno)
- Mmp2: marker via orthology, IEA based on MMP2 (Hsa)
- Enpp1: implicated via orthology, IEA based on ENPP1 (Hsa)
- Tgfb1: marker via orthology, IEA based on Tgfb1 (Rno)
- Arg2: marker via orthology, IEA based on Arg2 (Rno)
- Lpl: marker via orthology, IEA based on Lpl (Rno)
- Edn1: marker via orthology, IEA based on Edn1 (Rno)
- Mpo: implicated via orthology, IEA based on MPO (Hsa)
- Klk1b1: implicated via orthology, IEA based on KLK1 (Hsa)
- Cyp2c66: implicated via orthology, IEA based on CYP2C8 (Hsa)
- Mbl2: implicated via orthology, IEA based on MBL2 (Hsa)
- Acat1: marker via orthology, IEA based on Acat1 (Rno)
- Klk1b27: implicated via orthology, IEA based on KLK1 (Hsa)
- Cyp3a41b: marker via orthology, IEA based on Cyp3a2 (Rno)
- Ghrl: marker via orthology, IEA based on GHRL (Hsa)
- Cd40lg: marker via orthology, IEA based on CD40LG (Hsa)
- Drd2: implicated via orthology, IEA based on DRD2 (Hsa)
- Ucp2: implicated via orthology, IEA based on UCP2 (Hsa)
- Lpin1: marker via orthology, IEA based on Lpin1 (Rno)
- Cyp3a41a (cytochrome P450, family 3, subfamily a, polypeptide 41A): marker via orthology, IEA based on Cyp3a2 (Rno)
- Bnip3: marker via orthology, IEA based on Bnip3 (Rno)
- Gstt1: implicated via orthology, IEA based on GSTT1 (Hsa)
- Cfb: marker via orthology, IEA based on CFB (Hsa)
- Zmiz1: implicated via orthology, IEA based on ZMIZ1 (Hsa)
- Soat2: implicated via orthology, IEA based on Soat2 (Rno)
- Klk1b9: implicated via orthology, IEA based on KLK1 (Hsa)
- Klk1b8: implicated via orthology, IEA based on KLK1 (Hsa)
- Plau: marker via orthology, IEA based on PLAU (Hsa), Plau (Rno); IEA based on PLAU (Hsa) | implicated via orthology, IEA based on PLAU (Hsa)
- Cyp2c65: implicated via orthology, IEA based on CYP2C8 (Hsa)
- Plaur: marker via orthology, IEA based on PLAUR (Hsa)
- Ccl5 (C-C motif chemokine ligand 5): marker via orthology, IEA based on Ccl5 (Rno)
- Hamp: marker via orthology, IEA based on HAMP (Hsa), Hamp (Rno)
- Retn: marker via orthology, IEA based on RETN (Hsa)
- Gstm3: implicated via orthology, IEA based on GSTM1 (Hsa)
- Nppc: marker via orthology, IEA based on NPPC (Hsa)
- Gstm2: implicated via orthology, IEA based on GSTM1 (Hsa)
- Adipoq: marker via orthology, IEA based on Adipoq (Rno)
- Crp: marker via orthology, IEA based on CRP (Hsa)
- Lrp2: marker via orthology, IEA based on Lrp2 (Rno)
- Nos3: marker via orthology, IEA based on Nos3 (Rno) | implicated via orthology, IEA based on NOS3 (Hsa)
- Cyp2c68: implicated via orthology, IEA based on CYP2C8 (Hsa)
- Klk1b22: implicated via orthology, IEA based on KLK1 (Hsa)
- Mmp1b: implicated via orthology, IEA based on MMP1 (Hsa)
- Tnfrsf1b: marker via orthology, IEA based on TNFRSF1B (Hsa)
- Ctla4: implicated via orthology, IEA based on CTLA4 (Hsa)
- Gckr: implicated via orthology, IEA based on GCKR (Hsa)
- Keap1: marker via orthology, IEA based on Keap1 (Rno)
- Srebf2: marker via orthology, IEA based on Srebf2 (Rno)
- Apoc3: marker via orthology, IEA based on APOC3 (Hsa)
- Pgf: marker via orthology, IEA based on Pgf (Rno)
- Itga8: implicated via orthology, IEA based on ITGA8 (Hsa)
- Gtpbp4: implicated via orthology, IEA based on Gtpbp4 (Rno)
- Adrb2: implicated via orthology, IEA based on ADRB2 (Hsa)
- Cyp2c37: implicated via orthology, IEA based on CYP2C8 (Hsa)
- Cat: marker via orthology, IEA based on Cat (Rno)
- Cyp2c50 (cytochrome P450, family 2, subfamily c, polypeptide 50): implicated via orthology, IEA based on CYP2C8 (Hsa)
- Rnls: marker via orthology, IEA based on RNLS (Hsa)
- Cybb: marker via orthology, IEA based on Cybb (Rno)
- Gsr: marker via orthology, IEA based on GSR (Hsa)
- Tnf (tumor necrosis factor): marker via orthology, IEA based on TNF (Hsa)
- Becn1: marker via orthology, IEA based on Becn1 (Rno)
- F5: implicated via orthology, IEA based on F5 (Hsa)
- Slc9a5: implicated via orthology, IEA based on SLC9A5 (Hsa)
- Abcb1b: implicated via orthology, IEA based on Abcb1b (Rno)
- Klk1b21: implicated via orthology, IEA based on KLK1 (Hsa)
- Cxcr1: marker via orthology, IEA based on CXCR1 (Hsa)
- Pla2g7: marker via orthology, IEA based on PLA2G7 (Hsa)
- Bglap2: marker via orthology, IEA based on BGLAP (Hsa), Bglap (Rno)
- Fabp1: marker via orthology, IEA based on Fabp1 (Rno)
- Msc: implicated via orthology, IEA based on MSC (Hsa)
- Cyp2c69: implicated via orthology, IEA based on CYP2C8 (Hsa)
- Csf1 (colony stimulating factor 1 (macrophage)): marker via orthology, IEA based on CSF1 (Hsa)
- Olr1: marker via orthology, IEA based on Olr1 (Rno)
- Cd2ap: implicated, TAS (Cd2ap<em1Irgu>) PMID:30612599
- Lcat: implicated via orthology, IEA based on Lcat (Rno)
- Irs1: implicated via orthology, IEA based on Irs1 (Rno)
- Fcgr2b: marker via orthology, IEA based on FCGR2B (Hsa)
- Ager: marker via orthology, IEA based on AGER (Hsa)
- Klk1b5: implicated via orthology, IEA based on KLK1 (Hsa)
- Lcn2: marker via orthology, IEA based on LCN2 (Hsa)
- Pth: marker via orthology, IEA based on PTH (Hsa); IEA based on Pth (Rno)
- Tnfrsf11b: marker via orthology, IEA based on TNFRSF11B (Hsa)
- Cyba: marker via orthology, IEA based on Cyba (Rno)
- Icam1: marker via orthology, IEA based on Icam1 (Rno)
- Mthfr: implicated via orthology, IEA based on MTHFR (Hsa)
- Ccr5: marker via orthology, IEA based on Ccr5 (Rno)
- Mlxipl: marker via orthology, IEA based on Mlxipl (Rno)
- Il1b (interleukin 1 beta): marker via orthology, IEA based on Il1b (Rno) | implicated via orthology, IEA based on IL1B (Hsa), Il1b (Rno)
- Apoe: marker via orthology, IEA based on APOE (Hsa)
- Lep: marker via orthology, IEA based on LEP (Hsa)
- Ngf: implicated via orthology, IEA based on NGF (Hsa)
- Alb: marker via orthology, IEA based on ALB (Hsa)
- Glo1: implicated via orthology, IEA based on GLO1 (Hsa)
- Agtr2: implicated via orthology, IEA based on AGTR2 (Hsa)
- Cyp1a1: implicated via orthology, IEA based on CYP1A1 (Hsa) | marker via orthology, IEA based on Cyp1a1 (Rno)
- Abcc3: marker via orthology, IEA based on Abcc3 (Rno)
- Bglap: marker via orthology, IEA based on BGLAP (Hsa), Bglap (Rno)

Further genes annotated to more specific terms (1):
Wt1
